GO term: transmembrane transporter activity
Species: Caenorhabditis elegans
Database: Gene Ontology annotations
Description: Enables the transfer of a substance, usually a specific substance or a group of related substances, from one side of a membrane to the other.
Identifier: GO:0022857
Parent terms: is a transporter activity
Child terms with annotated genes: amine transmembrane transporter activity (1); neurotransmitter transmembrane transporter activity (6); water transmembrane transporter activity (12); monoatomic ion transmembrane transporter activity (509); molybdate ion transmembrane transporter activity (1); bicarbonate transmembrane transporter activity (14); carbohydrate transmembrane transporter activity (40); polyol transmembrane transporter activity (8); amino acid transmembrane transporter activity (54); polyamine transmembrane transporter activity (3); choline transmembrane transporter activity (2); heme transmembrane transporter activity (7); efflux transmembrane transporter activity (8); organophosphate ester transmembrane transporter activity (31); quaternary ammonium group transmembrane transporter activity (3); alcohol transmembrane transporter activity (1); nucleobase-containing compound transmembrane transporter activity (41); passive transmembrane transporter activity (377); active transmembrane transporter activity (217); macromolecule transmembrane transporter activity (14); oligopeptide transmembrane transporter activity (3); xenobiotic transmembrane transporter activity (7); carboxylic acid transmembrane transporter activity (89); modified amino acid transmembrane transporter activity (2); vitamin transmembrane transporter activity (8); lipid transmembrane transporter activity (9); acetate ester transmembrane transporter activity (3); azole transmembrane transporter activity (1); carbohydrate derivative transmembrane transporter activity (37); sulfur compound transmembrane transporter activity (18); peptide transmembrane transporter activity (4)
Aspect: molecular function
Further genes annotated only to more specific terms: 704
Evidence codes: IBA biological aspect of ancestor; IEA electronic annotation; IMP mutant phenotype; ISS sequence or structural similarity

Genes annotated directly (2):
- ced-7 (ABC transporter ced-7;ABC transporter domain-containing protein): enables, ISS PMID:9635425
- oct-1 (Organic cation transporter 1): enables, IMP PMID:10209228; IEA; IBA

Genes annotated directly: enables, IEA (138):
nac-2 mrp-2 aat-9 gem-1 F59A1.13 hrg-13 ptr-14 mct-3 mct-4 K11G9.5 Y43D4A.4 C18H9.5 Y59E9AL.4 vnut-1 T02B11.6 F56A4.10 Y4C6B.4 F11D5.5 C53B4.3 hrg-14 Y37A1A.3 F47B8.10 R10D12.1 nkcc-1 K09C4.1
aat-1 C35A5.3 mct-1 svct-1 K09C4.2 kcc-1 C42C1.19 D1046.4 T10C6.6 aat-2 C18D1.2 Y19D10A.11 smvt-1 C01B4.8 pept-2 C35A11.4 K08F9.1 T07G12.2 M162.5 lelo-2 mrp-1 H11E01.2 T19D12.10 F13B12.2 T04B8.5
aat-5 K09C4.5 F11D5.7 aat-6 vpat-1 slcf-1 eat-4 T19D12.9 F56A4.12 hmit-1.3 R11E3.2 mct-6 ZK829.9 K08C7.1 Y15E3A.4 kcc-3 C09D4.1 T05A1.5 F10C2.7 Y39B6A.41 Y39E4B.5 Y19D10A.4 Y61A9LA.1 pept-1 F41C3.2
pept-3 T11G6.3 B0303.11 T28H11.8 fdgt-1 vglu-3 C05G5.1 nac-3 Y51B9A.6 W04C9.6 C42C1.8 C01B4.7 T22F3.8 F11A5.9 slc-5A12 T22F3.11 aat-7 T22F3.7 C50D2.2 nac-1 F21G4.1 hmit-1.2 cat-1 fdgt-2 K09C4.4
M117.1 T01H3.3 mct-5 C51E3.6 T07G12.4 C39E9.7 aat-4 Y70G10A.3 cho-1 mrp-7 slcf-2 T11G6.2 ptr-2 mct-2 R09B5.11 aat-3 unc-17 aat-8 vglu-2 B0285.6 Y73E7A.3 B0454.6 Y4C6B.3 hmit-1.1 K08H10.6
F48E3.2 T22F3.10 mfsc-1 F53H8.3 F23F1.6 mrp-4 T11G6.4 Y19D10A.5 C03B1.13 C13C4.6 kcc-2 timm-23 F44E7.7

Genes annotated directly: enables, IEA; IBA (61):
B0252.3, B0361.11, C06H5.6, C25E10.5, C44C10.3, C46C2.2, chtl-1, cima-1, F10G7.5, F14D7.6, F17C11.12, F23F12.13, F23F12.3, F32H5.4, F45E10.2, F52F10.2, F58G11.4, K05F1.6, K09E9.1, K11D9.3, mfsd-10, mfsd-8.1, mfsd-8.2, mfsd-8.3, mfsd-8.4,
mfsd-8.5, oct-2, pes-23, slc-17.1, slc-17.2, slc-17.3, slc-17.4, slc-17.5, slc-17.6, slc-17.7, slc-17.8, slc-17.9, slc-46A, slcr-46.1, slcr-46.3, spin-1, spin-2, spin-3, spin-4, str-176, suex-2, svop-1, T08B1.1, T12B3.2, T22F7.1,
T25D3.4, T28C12.1, T28C12.2, W01B6.3, W03C9.6, Y51A2D.18, Y57G11C.23, Y59A8B.21, Y66D12A.13, Y71G12B.25, ZK892.3

Genes annotated directly: enables, IBA (26):
- C25E10.4 (MFS domain-containing protein)
- cnnm-1 (Metal transporter cnnm-1)
- cnnm-2 (Metal transporter cnnm-2)
- cnnm-3 (Metal transporter cnnm-3)
- cnnm-4 (Metal transporter cnnm-4)
- cnnm-5 (Metal transporter cnnm-5)
- F17E5.2 (putative calcium-binding mitochondrial carrier F17E5.2)
- letm-1 (Mitochondrial proton/calcium exchanger protein)
- misc-1 (Mitochondrial 2-oxoglutarate/malate carrier protein)
- osta-1 (Organic solute transporter alpha-like protein 1)
- osta-2 (Organic solute transporter alpha-like protein 2)
- osta-3 (Organic solute transporter alpha-like protein 3)
- R07B7.10 (SLC (SoLute Carrier) homolog)
- sfxn-1.1 (Sideroflexin-1.1)
- sfxn-1.2 (Sidoreflexin)
- sfxn-1.3 (Sideroflexin-1;Sidoreflexin)
- sfxn-1.4 (Sideroflexin-2;Sidoreflexin)
- sfxn-1.5 (Sidoreflexin)
- sfxn-2 (Sidoreflexin)
- sfxn-5 (Sideroflexin-5)
- slcr-46.2 (SoLute Carrier family Related)
- srsx-34 (G-protein coupled receptors family 1 profile domain-containing protein;MFS domain-containing protein)
- tmem-184 (Transmembrane protein 184B)
- trpa-2 (Ion_trans domain-containing protein)
- ucp-4 (UnCoupling Protein (mitochondrial substrate carrier))
- Y71G10AR.4 (P3 protein)
